anterior cleft palate
Mus musculus, Mouse Genome Informatics, Mammalian Phenotype annotations of single-gene genotypes

fissure of the palate formed by the failure of fusion between the primary and secondary palates

Identifier: MP:0021214
Parent terms: is a cleft palate

Genes whose perturbation gives this phenotype (2):
- Tgfb3 (transforming growth factor, beta 3): Tgfb3<tm1Doe>/Tgfb3<tm1Doe> PMID:7493021
- Shox2 (SHOX homeobox 2): Shox2<tm1Ypc>/Shox2<tm1Ypc> PMID:16141225
